Signature: medullary thyroid carcinoma
Species: Homo sapiens
Database: PTMsigDB
Category: disease-associated sites curated by PhosphoSitePlus

Proteins with sites that go up (3):
- MAPK1 (mitogen-activated protein kinase 1): T185 up; Y187 up; PMID 17209045
- MAPK3 (mitogen-activated protein kinase 3): T202 up; Y204 up; PMID 17209045
- STAT3 (signal transducer and activator of transcription 3): S727 up; PMID 17209045
